# cerebellar dysfunction with variable cognitive and behavioral abnormalities

Organism: Homo sapiens
Source: GenCC gene-disease validity submissions

Genes (2):
- CAMTA1 (calmodulin binding transcription activator 1): definitive (autosomal dominant, Ambry Genetics); definitive (autosomal dominant, ClinGen) PMID:22031302 PMID:22693284; strong (autosomal dominant, Labcorp Genetics (formerly Invitae)) PMID:22693284 PMID:24145135; supportive (autosomal dominant, Orphanet) PMID:22693284; 1 more
- POU4F1 (POU class 4 homeobox 1): supportive (autosomal dominant, Orphanet) PMID:33783914

Identifier: MONDO:0013886
